# COPI coating of Golgi vesicle

Organism: Candida albicans SC5314
Source: Gene Ontology annotations
Aspect: biological process
Evidence codes: IBA biological aspect of ancestor

The addition of COPI proteins and adaptor proteins to Golgi membranes during the formation of transport vesicles, forming a vesicle coat.

Genes annotated directly (2):
- GLO3 (ADP-ribosylation factor GTPase-activating protein): involved in, IBA
- AGE3 (Age3p): involved in, IBA

Identifier: GO:0048205
Synonyms: COPI coating of Golgi-derived vesicle
Parent terms: is a Golgi transport vesicle coating; part of COPI-coated vesicle budding
